# vulval cell induction variant

Organism: Caenorhabditis elegans
Source: WormBase phenotype annotations

Vulval precursor cells inappropriately adopt fates that are normally restricted to other vulval precursor cells compared to control.

Genes whose perturbation gives this phenotype (17):
- bar-1 (Beta-catenin/armadillo-related protein 1): (allele) WBPaper00004408; (allele) WBPaper00024331; (allele) WB:WBVar00089239; 5 more
- ced-10 (Ras-related protein ced-10): (RNAi) WBPaper00029156
- cwn-1 (Protein Wnt-1): (RNAi) WBPaper00041988
- egl-18 (Putative transcription factor egl-18): (allele) WBPaper00004408
- elac-2 (Zinc phosphodiesterase ELAC protein 2 homolog;ribonuclease Z): (RNAi) WBPaper00006401
- F55A8.7: (allele) WBPaper00004408
- fog-1 (RRM domain-containing protein): (RNAi) WBPaper00027025
- gon-1 (A disintegrin and metalloproteinase with thrombospondin motifs gon-1;Peptidase M12B domain-containing protein): (allele) WB:WBVar00143863
- hda-1 (Histone deacetylase 1): (RNAi) WBPaper00004998
- let-60 (Ras protein let-60): (allele) WBPaper00065908
- lin-39 (Homeobox protein lin-39): (allele) WBPaper00028766
- mig-14 (Protein wntless homolog): (allele) WBPaper00004408
- mom-2 (Protein mom-2): (RNAi) WBPaper00041988
- nhr-25 (Nuclear hormone receptor family member nhr-25): (RNAi) WBPaper00028986
- R06B9.7: (allele) WBPaper00004408
- rac-2 (Ras-related protein rac-2): (RNAi) WBPaper00029156
- sem-5 (Sex muscle abnormal protein 5): (allele) WBPaper00044058; (allele) WB:WBVar00090339

Further genes annotated to more specific terms (274):
apc-11, vav-1, mdt-6, lin-24, srrt-1, lin-52, lin-4, stu-3, spd-2, lin-11, let-418, sams-3, lin-54, unc-64, T27C4.7, par-3, din-1, snr-6, alg-1, cfp-1, nekl-2, usp-46, sma-4, cdt-2, sod-4,
cpf-2, T23G7.2, puf-8, pry-1, ada-2, uba-2, eps-8, mes-6, F01G12.t1, zfp-3, lin-49, gtbp-1, H39E23.2, sel-2, C37F5.2, AH10.4, npr-1, vab-8, pop-1, rbr-2, lin-26, set-16, kin-19, rpn-10, glp-1,
rsp-1, W03G1.11, let-23, gut-2, arp-6, cki-2, hmg-1.2, lin-53, met-2, mig-5, mep-1, lin-25, nurf-1, bub-1, AH10.10, cbp-1, ZC247.2, orc-2, efl-2, sur-6, F59G1.10, fbf-1, air-2, isw-1, C49A1.11,
cpf-1, mab-21, M03C11.3, crn-2, ceh-20, egl-20, cam-2, srf-9, C33D12.17, athp-2, cids-2, F59G1.13, unc-22, let-504, pbrm-1, hlh-2, pitr-1, hecd-1, htz-1, pap-1, srf-8, par-1, mes-4, lin-31, nhr-91,
mog-4, usp-48, rpb-11, lin-29, cth-2, cog-1, epi-1, smo-1, apr-1, adss-1, cam-1, srf-4, dpy-30, mig-2, pole-3, H39E23.3, sumv-1, zyg-1, npa-1, sod-1, elk-2, stu-8, snr-1, cnk-1, T07E3.3,
snr-2, eff-1, mys-1, lin-2, hpl-2, mes-2, mrg-1, C09G4.4, gfl-1, lin-65, epc-1, ref-1, polq-1, zhit-1, ceh-31, sop-3, C47D12.2, zhit-3, dli-1, lin-41, ssb-1, lin-35, par-2, pfd-4, mes-3,
mpk-1, hcf-1, dcp-66, lin-37, zfp-1, lst-4, ccar-1, wrt-7, let-526, snr-7, ZK632.9, ubc-9, ark-1, F31E3.2, gld-1, lin-1, pas-5, pole-4, nono-1, sos-1, nath-10, stu-15, F26E4.2, nrd-1, trr-1,
lin-10, cpsf-2, lin-17, snr-4, lin-45, tmem-17, ajm-1, let-92, sptl-1, nol-58, abc-1, osm-11, cye-1, let-19, cdc-42, tftc-3, lin-7, ZC247.1, rpn-12, phf-15, gon-2, tftc-5, cpsf-1, K01G5.13, lin-13,
utx-1, arx-5, Y111B2A.34, dpy-22, ekl-4, C32F10.4, sin-3, lin-3, sur-2, lin-12, gon-4, mom-5, ZK1127.3, cdk-8, lst-2, ceh-10, gldi-8, W05H5.2, mys-4, Y57G11C.56, cids-1, eya-1, efl-1, lsy-12, asb-1,
rsp-6, sur-7, lin-36, lin-15B, rsr-2, lon-2, chp-1, lin-9, F59G1.12, rom-1, bec-1, dep-1, die-1, rbm-28, F59G1.4, lsm-4, pash-1, rbbp-5, gei-4, snr-5, met-1, dve-1, lin-40, ash-2, ham-3,
mek-2, snr-3, lin-15, vps-72, sumv-2, wrt-4, cpsf-4, sdc-2, arl-5, dpl-1, rsr-1, noah-1, lin-18, prp-8, unc-73, lin-61, lin-15A, wdr-5.1, nfya-1, fbf-2, lin-33, egl-43, pkc-3, ZC247.6

Identifier: WBPhenotype:0001272
Synonyms: vulval precursor cell induction abnormal
Parent terms: is a vulva cell fate specification variant
Child terms with annotated genes: vulval cell induction increased (235); vulval cell induction reduced (88); adoption of fused vulval cell fate (3)
